Relations of Homo sapiens HOXA13 in curated interaction databases, through Pathway Commons

HOXA13 interacts with AIM2 (IntAct/BioGRID) [PMID 25665578]; AR (BioGRID) [PMID 35785414]; ATF2 (BIND) [PMID 15546613]; CIC (BioGRID) [PMID 29844126]; COIL (BioGRID) [PMID 34079125]; E2F1 (BIND) [PMID 11799067]; E2F4 (BIND) [PMID 11799067, 15525513, 15782160]; FHIP1B (IntAct) [PMID 34882091]; FLI1 (BIND) [PMID 15735734]; GCM1 (BIND) [PMID 15864327]; JUN (BIND) [PMID 15546613]; KMT2A (BIND) [PMID 15960974]; LMNB1 (BioGRID) [PMID 34079125]; MEIS1 (HPRD) [PMID 16087734]; MEIS2 (HPRD) [PMID 15617687]; MEIS3 (HPRD) [PMID 15617687]; MYCN (BioGRID) [PMID 19997598]; PARP1 (BioGRID) [PMID 35271311]; POLR2A (BIND) [PMID 15899964]; PSME4 (BioGRID) [PMID 35271311]; PYHIN1 (IntAct/BioGRID) [PMID 25665578]; RBL2 (BIND) [PMID 15525513]; RBPJ (BioGRID) [PMID 36129980]; SIM2 (BIND) [PMID 11782478]; SMAD1 (HPRD) [PMID 16087734].
HOXA13 interacts with SMAD2 (HPRD) [PMID 16087734]; SMAD5 (HPRD) [PMID 16087734]; SUZ12 (BIND) [PMID 15225548]; TAF1 (BIND) [PMID 15899964]; USP44 (BioGRID) [PMID 32076268]; YAP1 (BioGRID) [PMID 27684187].